Organism: Homo sapiens
Source: Harmonizome dataset HMDB Metabolites of Enzymes
Set type: metabolite
Association: protein-metabolite associations by manual literature curation
Measurement: association by literature curation

Genes (34):
P4HB, MOGAT1, MOGAT3, PNLIPRP2, PNPLA3, CD36, PLB1, APOA5, LIPA, CEL, CETP, CPT1A, SLC27A1, LIPG, MTTP, LIPE, CES1, PNPLA4, APOA1, APOE, DGAT2, LPL, DGAT1, MGLL, APOB,
APOC3, MOGAT2, LIPC, APOA4, PNLIP, LIPF, CPT2, PNLIPRP1, CPT1B

Gene set: TG(24:0/20:3n6/22:5(7Z,10Z,13Z,16Z,19Z))
Link: http://www.hmdb.ca/metabolites/HMDB47458
